Transcription factor: MEIS3 (Meis homeobox 3)
Species: Homo sapiens
Database: ChEA3 tissue library, upper GI
Content: genes co-expressed with the factor in samples of this tissue

Co-expressed genes (300):
MAPT L1CAM ELAVL4 MAP1LC3A UCHL1 DNM1 DNAJC28 STMN2 KCNQ5 COL26A1 CRMP1 HAND2 SCG2 AQP11 RPL23AP55 POLN INA STMN1 GAP43 TMEM255A CEND1 FAM86GP RET RP4-728D4.3 APC2
CTD-2533K21.1 RP11-47G4.1 NTN5 GNAO1 RP3-522D1.2 PARD6A LAMTOR5P1 TUBB3 OLFM1 DPYSL3 APLP1 ZSCAN9 PTPN20 RPS7P15 HMX2 ELAVL3 CHRNA3 GPR37 PHOX2B FBXO3 CELF4 BEX2 ATP6V1G2 MPP3 DPYSL5
TUBB2B HNRNPA1P6 RP3-403A15.1 ARGFX ANK2 ZNF248 DCX NLGN4X ATP1A3 DUSP26 PCSK1N CDK5R2 CHRNA7 BEX4 GPR143 CLCN4 RP11-701I24.1 TMEFF2 GKAP1 RAB6B MARCKSL1 CDK5R1 TAGLN3 HDAC2 ALK
CORO2B HOXD3 ERC2 TMEM59L HTR2A PRH1-PRR4 GNG3 NNAT LIG4 APBB1 RIMBP2 STMN4 NSG1 BTBD8 RADX MLLT11 SEZ6L CDK14 ZFP1 JAKMIP2 DNAJB4 TUBB2A CALM1 PHOX2A RP11-29H23.5
SOHLH2 SGIP1 SOX12 ST7 TPTE2P1 GNG2 KBTBD7 TARS3 MTMR9 TMSB10 NKAIN1 SORCS1 PRPH DIABLO KIF3C RP11-348H3.2 GPR22 MAP1B EZH1 DLL3 VAMP2 MTRF1LP1 CCBE1 FIMP1 CHCHD2P3
BEX1 RTN1 TUBBP9 FAM151B NOP56P2 RPL21P133 MAPRE2 U2AF1L4 RIIAD1 SNRPCP13 SOX4 AC111200.2 BRSK2 ROBO2 CRABP1 CALM2 UVSSA PAFAH1B3 TMEM14A DLGAP2 RP11-366M4.17 ADGRL1 SYT1 CH17-248H7.3 RP11-178C3.6
GSTA4 RP11-15B17.2 CTNNA2 EEF1AKMT3 C17orf67 MAP6 ASTN1 RPL5P7 ADRB3 HRH3 MTND1P15 GSG1 SEPTIN6 ALDH5A1 RP1-140K8.2 REEP2 CDKN1B DUXAP7 RP11-133K1.1 FBLL1 PRR19 FMC1 RTN3 SLC10A4 PDZD9
RPL21P119 AC005752.10 CASQ1 RP11-44D5.1 PPP2CA AC138517.6 DPYSL2 SENP1 MAP2 MTHFD2L BNC2 SAT2 TMEM179 RPL23AP93 TTLL7 HCRT NEFL CDH2 MEX3A DDX42 RP4-635E18.9 DNAJC12 SRPK2 NPY USP9YP13
TAF11 LIX1 PSMC2 KIAA1549 MTCL3 VCPIP1 GPR62 RP11-532L16.1 PPP1R17 CAP2 SNAP91 ZNF232 NDRG4 APBA1 LUC7L3 KLHL27 JAKMIP1 SLC22A17 RPS16P8 BRSK1 RBM28 HECW2 CATSPERQ MAPK10 SS18L1
BAALC MRPL22 ECEL1P2 ACTL6B LIAS CCDC28A PANK2 ZNF536 HOXD4 RP11-451M19.2 CCDC24 NCOA7 NDUFB2 XXBAC-B444P24.10 CBX3P2 LIMS2 TUBA1A MAP7D2 AMD1P3 WDR55 ZIK1 DDX24 RTN4 NCAM1 TCEAL3
KANK4 LL0XNC01-116E7.1 ZDHHC17 FRAT1 ATXN10 CADM1 CHCHD2P9 ARPP21 AP000350.6 RPL7AP60 MAPK8IP2 RNF20 GPKOW RPL21P112 ZC3H11A SYNGR3 CLGN SEMA3D NRXN1 DLX5 RPL23AP16 PNMA1 RHD NDUFB6 NDUFB1
ZNRF2P2 CPNE4 KLF11 EEF1E1 AC004980.9 DLC1 APC DNAJC6 ATP5F1BP1 VTA1 C14orf132 CFAP20 SLC6A15 ZCCHC4 KCNA3 SEPTIN11 HSPB9 ARHGAP42 FAIM2 COQ5 VIP ZSWIM5 RPS4XP21 SCAMP5 SATB1
